Transcription factor: FOXD3 (forkhead box D3)
Species: Homo sapiens
Database: ChEA3 tissue library, upper GI
Content: genes co-expressed with the factor in samples of this tissue

Co-expressed genes (300):
LILRA4, UBE2Q2P6, MT1JP, BAGE2, SP140, RP11-815J4.6, FBXL22, PTPRQ, RTL1, EIF4BP6, BP-2189O9.2, OR2A1, RP11-6B6.3, SMIM2, TBC1D14, VDAC1P4, SIRPB2, INCA1, MYH1, MT1M, H2BP1, CSNK2A3, CCPG1, RPL23AP11, CBR3,
ABCB4, RP11-330M2.4, AC213203.1, RP11-123K3.4, RP3-354N19.3, ANOS2P, CYP4A11, PODN, MYH2, LINC00680, RP11-419C5.2, RP1-37E16.12, CSPG4P5, ANKRD18CP, CTD-2313N18.7, MRPL35P3, SLC30A5, RP11-50E11.2, RP11-404P21.9, PPP1R2P1, AQP2, RP11-23J9.6, AP005242.1, CTD-2285G11.1, WHR1B,
AL450992.6, SIGLEC22P, GPR79P, AC114737.3, RP11-84A14.6, RBMY2CP, RBMY2DP, RP11-15B24.3, AC003958.1, KRT41P, TRBV27, RP11-69H7.2, IFITM4P, RP11-392E22.5, ANKRD20A17P, RP11-403I13.9, AC007272.3, RP11-369J21.13, CYP4A26P, RP11-141C7.5, OOSP1, CH17-478G19.2, SAA4, RP11-58C22.1, PGBD4P3,
RP11-1036E20.7, RP11-231I13.2, ACOT6, NBPF5P, TRGV2, CLDN34, SAA2-SAA4, FAM25BP, DPPA2P4, MT1DP, RP11-274B21.13, RP11-73B2.6, TUBA3E, HHATL, XXBAC-BPG32J3.20, AC096579.13, TSSK2, OR5BK1P, RBMY2BP, RP11-96A1.4, PARP4P3, RP3-511B24.5, RP11-885B4.2, RP11-690I21.3, RP11-645C24.4,
AC010642.2, CTD-2547E10.6, RNF2P1, PDZK1P1, TSSK1B, AC027682.1, ANTXRLP1, RP5-1173I20.1, DEFB109B, IGKJ2, RP11-1221G12.2, MT1X, C5orf67, DUXAP8, NBPF7P, RP11-262H14.11, AC131097.4, RP11-236F9.2, AC007389.1, UBE2L4, AC018804.6, TMSB4XP6, RP11-403P17.5, REG3G, NUP210P3,
OR1H1P, RP11-702H23.2, IGKJ1, ANTXRL, RP11-193F5.4, DDIT4L, OR6E1P, PCBP2P1, SPTLC1P1, OR7E28P, RP11-55J15.2, HCG22, RP11-303G3.6, RP11-192N10.2, MED28P7, AGAP13P, BMS1P7, SNX18P26, XXBAC-BPG181B23.6, CYP4F25P, RPL29P23, RP11-157L3.6, RP11-402G3.5, KRTAP5-2, AC144568.4,
OR8T1P, LDC1P, TPBGL, AC055876.1, IMPA1P1, TRGV1, NRN1L, OR5BT1P, AC010547.9, RPL23AP1, TTN, OR52V1P, RP11-132M7.2, TUBA3D, BMS1P3, BP-2171C21.2, GRIFIN, IGHE, SFTA3, PRSS51, CYP2G1P, RP11-119F19.4, ULK4P2, IGHGP, UBE2Q2P11,
OR6F1, SPDYE18, RP11-495P10.10, AKR1C8, MYBPC1, RP11-12A20.11, AC004381.8, FAM91A3P, RP11-403F21.4, RP11-403I13.4, HPD, VWFP1, RNY4P13, RP11-100G15.12, IGKJ4, CATSPERZ, CALML3, GCSHP3, AP002884.2, RP11-506K19.1, AC073464.7, MRPS6P2, ADAM21, FAM90A12, TP53TG3D,
RP3-465N24.5, CDRT15, RP11-23J9.7, BMS1P21, CEACAM20, UBE2L2, RP11-402G3.3, NUS1P2, NLRP3P1, RP11-343C2.9, FRG2KP, SPATA20P1, PFN1P10, RP13-210D15.9, KRT18P34, UMOD, PKD1L3, LGALS9C, HMGN2P27, GS1-259H13.13, SIGLEC6, RP11-346M5.1, ST3GAL1P1, KRT18P60, CSPG4P13,
RP11-65N13.6, FAM187B2P, TRIM17, RP11-723O4.3, KCNK4, C3orf85, RP11-848G14.2, RP11-119D9.4, TRGV3, RAB40AL, RNF126P1, NBEAP3, AC093724.2, RP13-228J13.10, DRC11L, MAGEB17, TRGV5, MYOT, TRGV4, SLC25A24P1, HNRNPA1P7, RP1-172N19.1, CPO, RP11-508N22.9, HSFY2,
CLCA3P, SLC6A21P, RP13-210D15.4, CTD-2575K13.6, UPP2, RBMY2AP, OR5BA1P, KRT37, RP11-119J18.1, MALL, CACNA1S, IGKJ3, AF001550.9, UOX, CTC-250P20.2, ORM1, XX-FW81066F1.2, BLID, ZNF705EP, RP11-81A22.5, FAM238A, MT1CP, IGKV1D-33, IFNWP19, AC092835.2,
ZP3RP, AC012501.3, SYT14P1, ZBTB32, ENPP7P4, DPYS, RAB1B, RP11-440I14.4, LILRA3, H2BP2, LA16C-306E5.2, GKN3P, KRT18P7, CDRT15P1, MAL2, EIF4BP2, AL365273.1, RP11-322E11.6, RP11-613H2.1, NIPA2P1, GOLGA8M, VENTXP6, FGL1, PRAC2, CRP
